Organism: Homo sapiens
Source: Harmonizome dataset GO Cellular Component Annotations 2025
Set type: cellular component
Association: gene-cellular component associations from curated gene annotations
Measurement: association by literature curation

Genes (19):
BBLN, CLASP1, CHMP6, KIF18A, CHMP2A, CHMP1A, CHMP1B, KNTC1, CHMP4B, ZWILCH, CHMP2B, RAB11A, CLASP2, ZW10, CHMP4C, CHMP7, RNF103-CHMP3, CENPE, CHMP5

Set: kinetochore microtubule
Any of the spindle microtubules that attach to the kinetochores of chromosomes by their plus ends, and maneuver the chromosomes during mitotic or meiotic chromosome segregation. (Gene Ontology, GO_0005828)
Link: http://amigo.geneontology.org/amigo/term/GO:0005828
